Organism: Homo sapiens
Source: Harmonizome dataset COMPARTMENTS Curated Protein Localization Evidence Scores
Set type: cellular component
Association: protein-cellular component associations by integrating evidence from manual literature curation
Measurement: association by literature curation

Genes (9):
- DBT (dihydrolipoamide branched chain transacylase E2)
- BCKDHA (branched chain keto acid dehydrogenase E1 subunit alpha)
- BCKDK (branched chain keto acid dehydrogenase kinase)
- BCKDHB (branched chain keto acid dehydrogenase E1 subunit beta)
- FH (fumarate hydratase)
- SUCLG2 (succinate-CoA ligase GDP-forming subunit beta)
- SUCLG1 (succinate-CoA ligase GDP/ADP-forming subunit alpha)
- OGDH (oxoglutarate dehydrogenase)
- DLST (dihydrolipoamide S-succinyltransferase)

Gene list: tricarboxylic acid cycle enzyme complex
Any of the heteromeric enzymes that act in the TCA cycle. (Gene Ontology, GO_0045239)
